# knee symptoms

Organism: Homo sapiens
Source: DisGeNET, all sources
Class: Sign or Symptom

Score below 0.1, mostly text-mined (7):
- ACLY (ATP citrate lyase)
- CCR7 (C-C motif chemokine receptor 7)
- CXCL8 (C-X-C motif chemokine ligand 8)
- MMP3 (matrix metallopeptidase 3)
- S100A8 (S100 calcium binding protein A8)
- S100A9 (S100 calcium binding protein A9)
- CCL19 (C-C motif chemokine ligand 19)

UMLS: C0745581
